Organism: Homo sapiens
Source: Harmonizome dataset Pathway Commons Protein-Protein Interactions
Set type: interacting protein
Association: protein-protein associations from low-throughput or high-throughput protein-protein interaction data
Measurement: association by data aggregation

Genes (1):
EGFR

Gene set: CMTM8
CKLF-like MARVEL transmembrane domain containing 8. This gene belongs to the chemokine-like factor gene superfamily, a novel family that is similar to the chemokine and the transmembrane 4 superfamilies. This gene is one of several chemokine-like factor genes located in a cluster on chromosome 3. This gene is widely expressed in many tissues, but the exact function of the encoded protein is unknown. [provided by RefSeq, Jul 2008] (NCBI Entrez Gene Database, 152189)
Link: http://www.ncbi.nlm.nih.gov/gene/152189
